Organism: Homo sapiens
Source: miEAA, GO Annotations indirect mature

microRNAs (24):
- hsa-miR-1252-3p
- hsa-miR-143-3p
- hsa-miR-148a-3p
- hsa-miR-148b-3p
- hsa-miR-152-3p
- hsa-miR-152-5p
- hsa-miR-18a-5p
- hsa-miR-190a-3p
- hsa-miR-329-3p
- hsa-miR-335-3p
- hsa-miR-362-3p
- hsa-miR-3662
- hsa-miR-377-3p
- hsa-miR-3941
- hsa-miR-4708-5p
- hsa-miR-4770
- hsa-miR-4775
- hsa-miR-4789-3p
- hsa-miR-4789-5p
- hsa-miR-5011-5p
- hsa-miR-603
- hsa-miR-6088
- hsa-miR-628-5p
- hsa-miR-8485

microRNA set: negative regulation of dendritic cell differentiation (GO:2001199)
